RNA folding chaperone
Gallus gallus, Gene Ontology annotations

Binding to an RNA or an RNA-containing complex to assist the folding process.

Identifier: GO:0140691
Parent terms: is a molecular_function
Aspect: molecular function
Evidence codes: IBA biological aspect of ancestor; IEA electronic annotation

Genes annotated directly (4):
- ERAL1 (Era like 12S mitochondrial rRNA chaperone 1): enables, IEA
- NOA1 (nitric oxide associated 1): enables, IBA; IEA
- IMP4 (IMP4 homolog, U3 small nucleolar ribonucleoprotein): enables, IBA
- MCAT (malonyl-CoA-acyl carrier protein transacylase): enables, IEA
